Disease: mixed connective tissue disease
Species: Mus musculus
Database: Alliance of Genome Resources disease annotations
Description: A collagen disease that is considered an overlap of three diseases, systemic lupus erythematosus, scleroderma, and polymyositis with very high titers of circulating antinuclear antibody to a ribonucleoprotein antigen.
Identifier: DOID:3492
Synonyms: connective tissue disease overlap syndrome; MCTD; mixed collagen vascular disease; Sharp Syndrome
Parent terms: is a autoimmune disease of musculoskeletal system; is a syndrome; is a primary immunodeficiency disease; is a collagen disease
Evidence codes: IEA electronic annotation

Associated genes (9):
- Snrnp70 (small nuclear ribonucleoprotein 70 (U1)): implicated via orthology, IEA based on SNP1 (Sce)
- Fas (Fas cell surface death receptor): marker via orthology, IEA based on FAS (Hsa)
- Snrpc (U1 small nuclear ribonucleoprotein C): implicated via orthology, IEA based on SNRPC (Hsa)
- Snrpb (small nuclear ribonucleoprotein B): implicated via orthology, IEA based on SNRPB (Hsa)
- Ifng (interferon gamma): marker via orthology, IEA based on IFNG (Hsa)
- H2-Eb2 (histocompatibility 2, class II antigen E beta2): implicated via orthology, IEA based on HLA-DRB1 (Hsa)
- Fbn1 (fibrillin 1): implicated via orthology, IEA based on FBN1 (Hsa)
- H2-Eb1 (histocompatibility 2, class II antigen E beta): implicated via orthology, IEA based on HLA-DRB1 (Hsa)
- Tnf (tumor necrosis factor): marker via orthology, IEA based on TNF (Hsa)
